tetrahydrofolate
Homo sapiens, DSigDB

Evidence: text mining of abstracts

Genes named with it (9):
- ALDH1L1 (aldehyde dehydrogenase 1 family member L1): PMID 24277932, 20498374, 20498374, 21238436, 21238436, 21238436
- ATP8A2 (ATPase phospholipid transporting 8A2): PMID 22109967, 24194407, 20350571, 21886845, 23259483
- DECR1 (2,4-dienoyl-CoA reductase 1): PMID 19697148, 24152169, 21462996, 21876184, 21138249, 21921039
- DHFR (dihydrofolate reductase): PMID 23420416, 21371789, 21544169, 21744813, 19697148, 23747411
- MTHFD1L (methylenetetrahydrofolate dehydrogenase (NADP+ dependent) 1 like): PMID 24618918, 19948730, 19948730, 20885792, 20885792
- MTHFR (methylenetetrahydrofolate reductase): PMID 22693118, 22329245, 20544798, 24596472, 24596472, 23221678
- MTR (5-methyltetrahydrofolate-homocysteine methyltransferase): PMID 24990505, 20808328, 20544798, 24596472, 24596472, 23387078
- SHMT2 (serine hydroxymethyltransferase 2): PMID 19815026, 21371789, 23123556, 21059411, 24914963, 22141341
- TYMS (thymidylate synthetase): PMID 21371789, 23239172, 22300960, 23771434, 20544798, 24596472
